# hyperekplexia 2

Organism: Caenorhabditis elegans
Source: Alliance of Genome Resources disease annotations
Evidence codes: IEA electronic annotation

A hyperekplexia that has material basis in compound heterozygous or homozygous mutation in the GLRB gene on chromosome 4q32.

Associated genes (1):
- glc-1 (Glutamate-gated chloride channel alpha): implicated via orthology, IEA based on GLRB (Hsa), Glrb (Mmu)

Identifier: DOID:0060697
Synonyms: GLRB-RELATED CONDITION; HKPX2
Parent terms: is a autosomal recessive disease; is a hyperekplexia
